Organism: Homo sapiens
Source: DisGeNET, all sources
Class: Finding

Score 0.1 to 0.3 (6):
- ABCA4 (ATP binding cassette subfamily A member 4)
- CRX (cone-rod homeobox)
- RIMS1 (regulating synaptic membrane exocytosis 1)
- CNGB3 (cyclic nucleotide gated channel subunit beta 3)
- RAX2 (retina and anterior neural fold homeobox 2)
- VPS13B (vacuolar protein sorting 13 homolog B)

Disease: Macular dystrophy, concentric annular
UMLS: C1828210
